# Bicuculline methiodide

Organism: Homo sapiens
Source: DSigDB
Evidence: PubChem bioassay activity

Targets (4):
- ERAP1 (endoplasmic reticulum aminopeptidase 1)
- EHMT2 (euchromatic histone lysine methyltransferase 2): Potency 22.3872 uM
- APOBEC3A (apolipoprotein B mRNA editing enzyme catalytic subunit 3A)
- CTDSP1 (CTD small phosphatase 1): IC50 3.484 uM
